Gene set: Clara Cell Lung Mouse
Species: Mus musculus
Database: Enrichr library CellMarker 2024
Set type: marker genes of a cell type
Resource: http://bio-bigdata.hrbmu.edu.cn/CellMarker/

Genes (25):
Nupr1 Dcxr Tacstd2 Mtus1 Mia Gsta3 Osgin1 Krt15 Scgb1a1 Chad Itm2a Scgb3a2 Hp Pir Lypd2 Iyd Kdr Col23a1 Rassf9 Upk3a Cd200 Nrarp Plpp3 Sftpb Ccnd2
